Organism: Homo sapiens
Source: Enrichr library Virus-Host PPI P-HIPSTer 2020
Set type: human proteins that interact, or are predicted to interact, with a virus or viral protein
Resource: http://phipster.org/

Genes (18):
- BCS1L (BCS1 ubiquinol-cytochrome c reductase complex chaperone)
- GRB2 (growth factor receptor bound protein 2)
- PKM (pyruvate kinase M1/2)
- SFN (stratifin)
- SRC (SRC proto-oncogene, non-receptor tyrosine kinase)
- STAT1 (signal transducer and activator of transcription 1)
- STAT3 (signal transducer and activator of transcription 3)
- TAP2 (transporter 2, ATP binding cassette subfamily B member)
- TERF1 (telomeric repeat binding factor 1)
- TERF2 (telomeric repeat binding factor 2)
- TK1 (thymidine kinase 1)
- VCP (valosin containing protein)
- YWHAB (tyrosine 3-monooxygenase/tryptophan 5-monooxygenase activation protein beta)
- YWHAE (tyrosine 3-monooxygenase/tryptophan 5-monooxygenase activation protein epsilon)
- YWHAG (tyrosine 3-monooxygenase/tryptophan 5-monooxygenase activation protein gamma)
- YWHAH (tyrosine 3-monooxygenase/tryptophan 5-monooxygenase activation protein eta)
- YWHAQ (tyrosine 3-monooxygenase/tryptophan 5-monooxygenase activation protein theta)
- YWHAZ (tyrosine 3-monooxygenase/tryptophan 5-monooxygenase activation protein zeta)

Gene set: Human rhinovirus A8 2C
